Gene set: HDAC6 (part 4 of 4)
Species: Homo sapiens
Database: Harmonizome dataset ENCODE Transcription Factor Targets
Description: histone deacetylase 6. Histones play a critical role in transcriptional regulation, cell cycle progression, and developmental events. Histone acetylation/deacetylation alters chromosome structure and affects transcription factor access to DNA. The protein encoded by this gene belongs to class II of the histone deacetylase/acuc/apha family. It contains an internal duplication of two catalytic domains which appear to function independently of each other. This protein possesses histone deacetylase activity and represses transcription. [provided by RefSeq, Jul 2008] (NCBI Entrez Gene Database, 10013)
Link: http://www.ncbi.nlm.nih.gov/gene/10013
Set type: transcription factor
Association: target gene-transcription factor associations by binding of transcription factor near transcription start site of gene
Measurement: transcription factor DNA-binding by ChIP-seq

Genes, continued:
PRPF6, PRPF8, PRPH2, PRPS1, PRPS2, PRPSAP1, PRPSAP2, PRR11, PRR12, PRR13, PRR14, PRR14L, PRR15L, PRR16, PRR18, PRR22, PRR29, PRR30, PRR35, PRR5, PRRC1, PRRC2C, PRRG2, PRRG4, PRRX2,
PRSS12, PRSS16, PRSS21, PRSS22, PRSS30P, PRSS36, PRSS41, PRSS42P, PRSS46P, PRSS50, PRSS53, PRSS54, PRSS55, PRSS8, PRTFDC1, PRTG, PRUNE2, PRXL2A, PRXL2B, PRXL2C, PSAP, PSAPL1, PSAT1, PSCA, PSD,
PSD4, PSEN1, PSEN2, PSENEN, PSIP1, PSKH1, PSMA1, PSMA2, PSMA3, PSMA3-AS1, PSMA4, PSMA5, PSMA6, PSMA7, PSMA8, PSMB1, PSMB10, PSMB11, PSMB2, PSMB3, PSMB4, PSMB5, PSMB6, PSMB7, PSMC1,
PSMC2, PSMC3IP, PSMC4, PSMC5, PSMD1, PSMD10, PSMD12, PSMD13, PSMD14, PSMD3, PSMD4, PSMD5, PSMD7, PSMD8, PSMD9, PSME2, PSME3, PSME3IP1, PSME4, PSMG1, PSMG2, PSMG3, PSMG4, PSPC1, PSPH,
PSPN, PSTK, PSTPIP1, PSTPIP2, PTAFR, PTAR1, PTBP1, PTBP2, PTBP3, PTCD1, PTCD2, PTCD3, PTCHD1, PTCHD4, PTCRA, PTDSS1, PTDSS2, PTEN, PTER, PTGDR, PTGDS, PTGER1, PTGER2, PTGER3, PTGER4,
PTGES, PTGES2, PTGES3, PTGFRN, PTGIS, PTGR2, PTGS1, PTGS2, PTH2, PTH2R, PTHLH, PTK2B, PTK6, PTK7, PTMA, PTN, PTOV1, PTP4A1, PTP4A2, PTPA, PTPDC1, PTPMT1, PTPN1, PTPN11, PTPN12,
PTPN13, PTPN14, PTPN2, PTPN3, PTPN4, PTPN5, PTPN6, PTPN7, PTPN9, PTPRA, PTPRCAP, PTPRF, PTPRJ, PTPRK, PTPRM, PTPRR, PTPRU, PTPRZ1, PTRH1, PTRH2, PTRHD1, PTS, PTTG1IP, PTX3, PUF60,
PUM1, PURA, PURB, PURG, PUS1, PUS10, PUS3, PUS7, PUS7L, PVR, PVT1, PWAR5, PWP1, PWP2, PWWP2A, PWWP2B, PXDN, PXMP2, PXMP4, PXN, PXT1, PXYLP1, PYCARD, PYCR1, PYCR2,
PYCR3, PYDC1, PYGB, PYGL, PYGM, PYGO2, PYROXD1, PYY, QARS, QDPR, QKI, QNG1, QPCTL, QPRT, QRFP, QRFPR, QRICH1, QRICH2, QRSL1, QSER1, QTGAL, QTMAN, QTRT2, R3HCC1L, R3HDM1,
R3HDM4, RAB10, RAB11A, RAB11B, RAB11FIP1, RAB11FIP3, RAB11FIP4, RAB14, RAB15, RAB18, RAB1A, RAB1B, RAB20, RAB21, RAB22A, RAB23, RAB25, RAB27A, RAB28, RAB29, RAB2A, RAB2B, RAB30, RAB32, RAB33A,
RAB33B, RAB34, RAB36, RAB37, RAB38, RAB3A, RAB3D, RAB3GAP1, RAB3GAP2, RAB3IL1, RAB3IP, RAB40A, RAB40B, RAB40C, RAB41, RAB42, RAB43, RAB4A, RAB4B, RAB4B-EGLN2, RAB5B, RAB5C, RAB5IF, RAB6A, RAB6B,
RAB7A, RAB8A, RAB8B, RAB9B, RABAC1, RABEP2, RABEPK, RABGAP1, RABGAP1L, RABGEF1, RABGGTA, RABGGTB, RABL2A, RABL2B, RAC2, RAC3, RACK1, RAD17, RAD21L1, RAD23A, RAD23B, RAD50, RAD51, RAD51C, RAD51D,
RAD51L3-RFFL, RAD52, RAD54B, RAD54L, RAD54L2, RAD9A, RAD9B, RADIL, RAE1, RAET1E, RAF1, RAI1, RAI14, RAI2, RALA, RALB, RALBP1, RALGAPB, RALGPS2, RAMAC, RAN, RANBP1, RANBP10, RANBP2, RANBP3L,
RANBP6, RANBP9, RANGAP1, RANGRF, RAP1A, RAP1B, RAP1GAP, RAP1GDS1, RAP2A, RAP2B, RAP2C, RAPGEF1, RAPGEF2, RAPGEF5, RAPGEF6, RAPGEFL1, RAPSN, RARB, RARG, RARRES1, RARS1, RARS2, RASA1, RASA3, RASAL2,
RASD2, RASEF, RASGEF1B, RASGEF1C, RASGRF1, RASGRF2, RASGRP1, RASIP1, RASL10A, RASL11A, RASL11B, RASL12, RASSF1, RASSF10, RASSF3, RASSF5, RASSF6, RASSF8, RAVER1, RAVER2, RAX, RB1, RB1CC1, RBAK, RBAK-RBAKDN,
RBBP5, RBBP6, RBBP7, RBBP8, RBBP8NL, RBCK1, RBFA, RBKS, RBL1, RBL2, RBM10, RBM11, RBM12, RBM12B, RBM12B-AS1, RBM14, RBM14-RBM4, RBM15, RBM15B, RBM17, RBM18, RBM22, RBM23, RBM25, RBM26,
RBM26-AS1, RBM27, RBM28, RBM3, RBM34, RBM38, RBM39, RBM4, RBM41, RBM42, RBM43, RBM47, RBM48, RBM5, RBM5-AS1, RBM6, RBM7, RBM8A, RBMS1, RBMS2, RBMX, RBMX2, RBMXL1, RBP1, RBP4,
RBPJ, RBPJL, RBPMS2, RBSN, RBX1, RC3H2, RCAN1, RCBTB1, RCBTB2, RCC1, RCC2, RCCD1, RCE1, RCHY1, RCL1, RCN1, RCN2, RCN3, RCOR3, RCSD1, RD3, RDH10, RDH13, RDH14, RDH5,
RDX, REEP2, REEP3, REEP5, REL, RELA, RELCH, RELL1, RELL2, RELN, RELT, REM1, REM2, REPIN1, REPS1, RERE, RESF1, REST, RET, RETN, RETREG1, RETREG2, RETREG3, RETSAT, REV1,
REV3L, REX1BD, REXO1, REXO4, REXO6P, RFC1, RFC2, RFC4, RFC5, RFESD, RFNG, RFPL2, RFT1, RFX1, RFX3, RFX5, RFXANK, RFXAP, RGCC, RGL1, RGL2, RGMA, RGN, RGP1, RGS10,
RGS11, RGS12, RGS13, RGS14, RGS17, RGS19, RGS2, RGS5, RGS7, RGS8, RGS9BP, RHAG, RHBDD1, RHBDD3, RHBDF1, RHBDF2, RHBDL1, RHBDL2, RHBDL3, RHBG, RHCG, RHEB, RHEBL1, RHOA, RHOB,
RHOBTB1, RHOBTB2, RHOBTB3, RHOG, RHOH, RHOV, RHPN2, RIBC1, RIBC2, RIC1, RIC3, RIC8B, RICTOR, RIDA, RIF1, RILP, RILPL1, RILPL2, RIMKLA, RIMKLB, RIMOC1, RIMS2, RIMS3, RIN1, RIN3,
RING1, RINL, RINT1, RIOK1, RIOK2, RIOK3, RIOX1, RIPK1, RIPK2, RIPK4, RIPOR2, RIPOR3, RIPPLY2, RIT1, RITA1, RLBP1, RLF, RLIG1, RLIM, RLN3, RMC1, RMDN1, RMDN2, RMDN3, RMI1,
RMND1, RMRP, RNASE1, RNASE11, RNASE12, RNASE4, RNASE6, RNASE7, RNASEH1, RNASEH2A, RNASET2, RND1, RND2, RND3, RNF11, RNF111, RNF113A, RNF114, RNF115, RNF121, RNF122, RNF123, RNF125, RNF126, RNF126P1,
RNF13, RNF130, RNF138, RNF138P1, RNF141, RNF144A, RNF144B, RNF145, RNF146, RNF149, RNF150, RNF151, RNF157, RNF166, RNF167, RNF168, RNF169, RNF170, RNF181, RNF182, RNF183, RNF186, RNF19A, RNF2, RNF20,
RNF207, RNF208, RNF213, RNF214, RNF215, RNF216, RNF216P1, RNF217-AS1, RNF223, RNF224, RNF24, RNF25, RNF31, RNF34, RNF38, RNF39, RNF41, RNF43, RNF44, RNF6, RNF7, RNFT1, RNFT2, RNGTT, RNH1,
RNMT, RNPEP, RNPEPL1, RNPS1, RNU11, RNU12, RNU4ATAC, RNU5D-1, RNU5E-1, RNU6ATAC, ROBO3, ROCK1, ROCK1P1, ROCK2, ROGDI, ROM1, ROMO1, ROPN1L, ROR2, RORB, RP1, RP1L1, RP9P, RPA1, RPA2,
RPAIN, RPAP2, RPF2, RPGR, RPGRIP1L, RPIA, RPL10, RPL10L, RPL11, RPL13, RPL13A, RPL13AP5, RPL14, RPL15, RPL17, RPL17-C18orf32, RPL18, RPL18A, RPL21, RPL21P28, RPL22, RPL22L1, RPL23, RPL23A, RPL23AP7,
RPL24, RPL26, RPL26L1, RPL27, RPL27A, RPL28, RPL29, RPL3, RPL30, RPL31, RPL34, RPL35, RPL35A, RPL36, RPL36A, RPL36A-HNRNPH2, RPL36AL, RPL37, RPL37A, RPL38, RPL39, RPL39L, RPL4, RPL41, RPL5,
RPL6, RPL7, RPL7A, RPL7L1, RPL9, RPLP0, RPLP0P2, RPLP1, RPLP2, RPP14, RPP25, RPP25L, RPP30, RPP38, RPP38-DT, RPP40, RPPH1, RPRD1A, RPRD1B, RPRD2, RPRML, RPS10, RPS10-NUDT3, RPS11, RPS12,
RPS13, RPS14, RPS15, RPS15A, RPS15AP10, RPS16, RPS19, RPS2, RPS20, RPS21, RPS23, RPS24, RPS25, RPS26, RPS27, RPS27A, RPS27L, RPS28, RPS29, RPS3A, RPS4X, RPS4Y1, RPS5, RPS6, RPS6KA1,
RPS6KA2, RPS6KA3, RPS6KA4, RPS6KA5, RPS6KB1, RPS6KB2, RPS6KC1, RPS8, RPS9, RPSA, RPSA2, RPTOR, RPUSD1, RPUSD2, RPUSD3, RPUSD4, RRAD, RRAGA, RRAGB, RRAGD, RRAS, RRBP1, RREB1, RRM1, RRM2,
RRM2B, RRP1, RRP15, RRP36, RRP7BP, RRP9, RRS1, RSAD1, RSBN1, RSBN1L, RSF1, RSKR, RSL1D1, RSL24D1, RSPH3, RSPH6A, RSPH9, RSPO1, RSPO2, RSPO4, RSPRY1, RSRC1, RSRC2, RSRP1, RSU1,
RTBDN, RTCB, RTEL1, RTEL1-TNFRSF6B, RTF1, RTKN2, RTL10, RTL8A, RTL8C, RTN1, RTN2, RTN3, RTN4, RTN4IP1, RTN4RL1, RTN4RL2, RTP1, RTP3, RTRAF, RUBCN, RUFY1, RUFY2, RUFY3, RUNX1, RUSC1,
RUSC1-AS1, RUSC2, RUSF1, RUVBL1, RUVBL2, RWDD1, RWDD2A, RWDD2B, RWDD4, RXFP3, RXRA, RYR1, RYR3, S100A1, S100A11, S100A13, S100A16, S100A2, S100A4, S100A5, S100A6, S100A7A, S100A7P3, S100PBP, S100Z,
S1PR1, S1PR2, S1PR3, S1PR4, S1PR5, SAAL1, SAC3D1, SACK1A, SACK1C, SACK1D, SACK1E, SACK1G, SACK1H, SACS, SAE1, SAFB, SAFB2, SALL1, SALL2, SALL4, SAMD1, SAMD10, SAMD11, SAMD13, SAMD15,
SAMD4A, SAMD5, SAMD8, SAMHD1, SAMM50, SAMTOR, SANBR, SAP130, SAP18, SAP25, SAP30, SAP30L, SAPCD2, SAR1A, SAR1B, SARAF, SARM1, SARNP, SARS2, SART1, SART3, SASS6, SAT1, SAV1, SAXO2,
SAXO4, SAXO6, SBDS, SBDSP1, SBF1, SBF2, SBK3, SBSN, SC5D, SCAF1, SCAF11, SCAF4, SCAF8, SCAI, SCAMP1, SCAMP2, SCAMP3, SCAMP4, SCAMP5, SCAND1, SCAND2P, SCAP, SCARB2, SCARNA13, SCARNA17,
SCARNA2, SCARNA22, SCARNA27, SCCPDH, SCD, SCD5, SCFD1, SCFD2, SCG3, SCG5, SCGB1A1, SCGB1B2P, SCGB1C1, SCGB1D4, SCGB2A2, SCGB2B2, SCGB2B3P, SCGN, SCHIP1, SCLT1, SCLY, SCMH1, SCML2, SCN11A, SCN1B,
SCN4A, SCN4B, SCN5A, SCN8A, SCN9A, SCNM1, SCNN1B, SCO1, SCO2, SCP2, SCRG1, SCRN1, SCRN3, SCRT1, SCRT2, SCT, SCTR, SCUBE1, SCUBE2, SCYL1, SCYL2, SCYL3, SDAD1, SDC1, SDC2,
SDC3, SDC4, SDCBP, SDCBP2, SDCCAG8, SDE2, SDF2, SDHA, SDHAF1, SDHAF2, SDHAF3, SDHAF4, SDHAP1, SDHAP3, SDHB, SDHC, SDHD, SDK2, SDR16C5, SDR39U1, SDR9C7, SDSL, SEC11A, SEC14L2, SEC16A,
SEC22A, SEC22C, SEC23A, SEC24A, SEC24B, SEC24B-AS1, SEC24C, SEC24D, SEC31A, SEC31B, SEC61A1, SEC61A2, SEC61B, SEC61G, SEC62, SEC63, SECISBP2, SECISBP2L, SECTM1, SEH1L, SEL1L3, SELENBP1, SELENOF, SELENOH, SELENOK,
SELENOM, SELENON, SELENOO, SELENOP, SELENOT, SELENOV, SELENOW, SEMA3C, SEMA3E, SEMA3F, SEMA3G, SEMA4B, SEMA4C, SEMA4F, SEMA5A, SEMA5B, SEMA6A, SEMA6B, SEMA6C, SEMA7A, SEMG1, SENP1, SENP2, SENP5, SENP6,
SEPHS1, SEPHS2, SEPSECS, SEPTIN1, SEPTIN10, SEPTIN12, SEPTIN2, SEPTIN3, SEPTIN6, SEPTIN7, SEPTIN7P2, SEPTIN8, SEPTIN9, SERAC1, SERBP1, SERF2, SERF2-C15ORF63, SERINC1, SERINC2, SERINC3, SERINC4, SERINC5, SERP1, SERPINA1, SERPINA11,
SERPINA13P, SERPINA4, SERPINA5, SERPINB6, SERPINB9, SERPINC1, SERPINE1, SERPINE3, SERPINF2, SERPING1, SERPINI1, SERTAD1, SERTAD3, SERTM1, SESN1, SESN2, SESN3, SESTD1, SETD1A, SETD1B, SETD2, SETD3, SETD4, SETD5, SETD6,
SETD7, SETD9, SETDB1, SETDB2, SETX, SEZ6, SEZ6L2, SF3A1, SF3A2, SF3A3, SF3B1, SF3B3, SF3B4, SF3B5, SF3B6, SFI1, SFMBT1, SFMBT2, SFN, SFR1, SFRP1, SFRP2, SFRP4, SFRP5, SFSWAP,
SFT2D2, SFT2D3, SFTA3, SFTPA1, SFTPA2, SFTPD, SFXN1, SFXN4, SFXN5, SGCB, SGCE, SGF29, SGK3, SGMS2, SGO1, SGO2, SGPL1, SGPP1, SGSH, SGSM1, SGSM2, SGSM3, SGTA, SGTB, SH2B1,
SH2B2, SH2B3, SH2D2A, SH2D3A, SH2D3C, SH2D6, SH2D7, SH3BGR, SH3BGRL2, SH3BP5L, SH3GL3, SH3GLB1, SH3GLB2, SH3PXD2A, SH3RF2, SH3RF3, SH3TC1, SH3YL1, SHANK2, SHANK3, SHARPIN, SHBG, SHC2, SHC3, SHD,
SHFL, SHH, SHISA2, SHISA3, SHISA4, SHISA5, SHISA7, SHISA8, SHISA9, SHISAL2B, SHKBP1, SHLD2, SHMT1, SHOC2, SHOX, SHOX2, SHPK, SHPRH, SHQ1, SHROOM1, SHROOM3, SHROOM4, SHTN1, SIAH1, SIAH2,
SIDT2, SIGIRR, SIGLEC1, SIGLEC5, SIGLEC6, SIGLEC8, SIGLEC9, SIK1, SIK3, SIKE1, SIL1, SIM2, SIN3A, SIN3B, SINHCAF, SIPA1, SIPA1L2, SIPA1L3, SIRAL1, SIRAL2, SIRPA, SIRPB1, SIRT1, SIRT2, SIRT3,
SIRT5, SIRT6, SIRT7, SIVA1, SIX1, SIX2, SIX4, SIX5, SIX6, SKA1, SKA2, SKA3, SKAP1, SKIDA1, SKIL, SKOR1, SKP1, SLAIN1, SLAMF1, SLC10A1, SLC10A4, SLC10A6, SLC10A7, SLC11A1, SLC11A2,
SLC12A2, SLC12A3, SLC12A4, SLC12A6, SLC12A7, SLC12A9, SLC13A2, SLC13A3, SLC13A4, SLC13A5, SLC15A4, SLC16A1, SLC16A10, SLC16A11, SLC16A2, SLC16A3, SLC16A4, SLC16A5, SLC16A6, SLC16A9, SLC17A5, SLC17A7, SLC17A9, SLC18A3, SLC19A1,
SLC19A2, SLC1A1, SLC1A2, SLC1A4, SLC1A5, SLC1A7, SLC20A1, SLC22A11, SLC22A13, SLC22A17, SLC22A20P, SLC22A23, SLC22A24, SLC22A25, SLC22A3, SLC22A31, SLC22A4, SLC22A5, SLC22A7, SLC22A8, SLC22A9, SLC23A1, SLC24A1, SLC24A2, SLC24A4,
SLC25A11, SLC25A12, SLC25A13, SLC25A14, SLC25A15, SLC25A16, SLC25A17, SLC25A18, SLC25A19, SLC25A21, SLC25A22, SLC25A24, SLC25A25, SLC25A27, SLC25A28, SLC25A29, SLC25A3, SLC25A30, SLC25A32, SLC25A33, SLC25A34, SLC25A35, SLC25A36, SLC25A38, SLC25A39,
SLC25A4, SLC25A40, SLC25A42, SLC25A43, SLC25A45, SLC25A46, SLC25A47, SLC25A5, SLC25A5-AS1, SLC25A51, SLC25A53, SLC25A6, SLC26A1, SLC26A10P, SLC26A11, SLC26A2, SLC26A3, SLC26A4, SLC26A5, SLC26A6, SLC26A9, SLC27A1, SLC27A2, SLC27A3, SLC27A4,
SLC27A5, SLC27A6, SLC29A1, SLC2A10, SLC2A12, SLC2A13, SLC2A2, SLC2A4, SLC2A4RG, SLC2A8, SLC30A1, SLC30A10, SLC30A2, SLC30A3, SLC30A4, SLC30A5, SLC30A6, SLC30A7, SLC30A9, SLC31A1, SLC31A2, SLC32A1, SLC33A1, SLC34A1, SLC34A2,
SLC34A3, SLC35A1, SLC35A2, SLC35A3, SLC35A4, SLC35A5, SLC35B1, SLC35B3, SLC35B4, SLC35C1, SLC35D1, SLC35E1, SLC35E3, SLC35F2, SLC35F5, SLC35F6, SLC35G1, SLC35G2, SLC35H1, SLC36A1, SLC37A1, SLC37A4, SLC38A1, SLC38A2, SLC38A3,
SLC38A6, SLC38A7, SLC38A8, SLC38A9, SLC39A1, SLC39A10, SLC39A11, SLC39A12, SLC39A14, SLC39A2, SLC39A3, SLC39A6, SLC39A8, SLC39A9, SLC3A2, SLC40A1, SLC41A3, SLC43A1, SLC43A2, SLC43A3, SLC44A1, SLC45A3, SLC46A1, SLC46A2, SLC49A4,
SLC4A1, SLC4A10, SLC4A11, SLC4A1AP, SLC4A4, SLC4A8, SLC50A1, SLC51A, SLC51B, SLC52A2, SLC52A3, SLC5A1, SLC5A2, SLC5A3, SLC5A5, SLC60A1, SLC60A2, SLC61A1, SLC66A1LP, SLC66A3, SLC67A1, SLC67A2, SLC6A12, SLC6A18, SLC6A19,
SLC6A2, SLC6A3, SLC6A4, SLC6A5, SLC6A6, SLC6A7, SLC71A1, SLC71A3P, SLC75A1, SLC7A11, SLC7A4, SLC7A5, SLC7A5P1, SLC7A5P2, SLC7A6, SLC7A6OS, SLC7A7, SLC7A8, SLC7A9, SLC8A2, SLC8B1, SLC9A1, SLC9A2, SLC9A3, SLC9A4,
SLC9A5, SLC9A6, SLC9A7, SLC9A7P1, SLC9A8, SLC9B2, SLC9C2, SLCO3A1, SLCO4A1, SLCO5A1, SLF1, SLF2, SLFNL1, SLIRP, SLIT1, SLIT2, SLIT3, SLK, SLMAP, SLMO2-ATP5E, SLPI, SLTM, SLX4, SLX4IP, SLX9,
SMAD1, SMAD2, SMAD4, SMAD5, SMAD5-AS1, SMAD6, SMAD7, SMAD9, SMAGP, SMAP2, SMARCA2, SMARCA4, SMARCA5, SMARCAD1, SMARCB1, SMARCC1, SMARCC2, SMARCD2, SMARCD3, SMARCE1, SMC1A, SMC1B, SMC2, SMC3, SMC4,
SMC5, SMC6, SMCHD1, SMCO4, SMCR8, SMDT1, SMG5, SMG7, SMG7-AS1, SMG8, SMG9, SMIM10, SMIM10L2B, SMIM11, SMIM12, SMIM13, SMIM14, SMIM15, SMIM20, SMIM3, SMIM45, SMIM5, SMIM7, SMIM8, SMNDC1,
SMO, SMOC2, SMOX, SMPD1, SMPD2, SMPD3, SMPD4, SMPDL3A, SMPDL3B, SMPX, SMS, SMTN, SMTNL1, SMTNL2, SMU1, SMUG1, SMURF1, SMURF2, SMYD2, SMYD3, SMYD4, SMYD5, SNAI1, SNAI3, SNAP23,
SNAP25, SNAP47, SNAPC1, SNAPC3, SNAPC4, SNAPC5, SNAPIN, SNCAIP, SNCB, SNCG, SND1, SNED1, SNF8, SNHG1, SNHG10, SNHG11, SNHG12, SNHG15, SNHG29, SNHG3, SNHG32, SNHG4, SNHG5, SNHG6, SNHG7,
SNHG8, SNHG9, SNIP1, SNORA1, SNORA10, SNORA11, SNORA13, SNORA14B, SNORA15, SNORA16A, SNORA17A, SNORA17B, SNORA21, SNORA24, SNORA25, SNORA26, SNORA28, SNORA30, SNORA31, SNORA32, SNORA33, SNORA3A, SNORA3B, SNORA4, SNORA44,
SNORA48, SNORA49, SNORA50C, SNORA51, SNORA52, SNORA54, SNORA55, SNORA57, SNORA59A, SNORA59B, SNORA5A, SNORA5B, SNORA5C, SNORA6, SNORA61, SNORA62, SNORA63, SNORA64, SNORA65, SNORA67, SNORA68, SNORA70, SNORA70C, SNORA70D, SNORA71A,
SNORA71B, SNORA71C, SNORA71D, SNORA71E, SNORA74A, SNORA75, SNORA77, SNORA78, SNORA7A, SNORA80A, SNORA80E, SNORA84, SNORA9, SNORD100, SNORD101, SNORD103B, SNORD104, SNORD108, SNORD109A, SNORD110, SNORD115-10, SNORD115-11, SNORD115-12, SNORD115-22, SNORD115-23,
SNORD115-25, SNORD115-29, SNORD115-32, SNORD115-33, SNORD115-36, SNORD115-37, SNORD115-42, SNORD115-43, SNORD115-5, SNORD115-6, SNORD115-8, SNORD115-9, SNORD116-10, SNORD116-11, SNORD116-12, SNORD116-13, SNORD116-15, SNORD116-16, SNORD116-17, SNORD116-19, SNORD116-20, SNORD116-21, SNORD116-22, SNORD116-8, SNORD117,
SNORD12, SNORD121B, SNORD123, SNORD124, SNORD125, SNORD12B, SNORD12C, SNORD138, SNORD139, SNORD17, SNORD19B, SNORD1A, SNORD1B, SNORD1C, SNORD2, SNORD20, SNORD22, SNORD23, SNORD24, SNORD25, SNORD26, SNORD27, SNORD28, SNORD29, SNORD30,
SNORD31, SNORD32A, SNORD32B, SNORD33, SNORD34, SNORD35A, SNORD35B, SNORD36A, SNORD36B, SNORD37, SNORD38A, SNORD38B, SNORD41, SNORD42A, SNORD42B, SNORD43, SNORD44, SNORD45A, SNORD45C, SNORD46, SNORD47, SNORD48, SNORD49A, SNORD49B, SNORD4A,
SNORD4B, SNORD50A, SNORD50B, SNORD52, SNORD53, SNORD54, SNORD55, SNORD56, SNORD57, SNORD58A, SNORD58B, SNORD58C, SNORD59A, SNORD6, SNORD60, SNORD61, SNORD62A, SNORD62B, SNORD64, SNORD65, SNORD66, SNORD68, SNORD69, SNORD73A, SNORD75,
SNORD76, SNORD77, SNORD78, SNORD79, SNORD8, SNORD80, SNORD81, SNORD82, SNORD83A, SNORD83B, SNORD86, SNORD87, SNORD88A, SNORD88B, SNORD89, SNORD90, SNORD93, SNORD95, SNORD96A, SNORD98, SNORD99, SNPH, SNRK, SNRNP200, SNRNP25,
SNRNP35, SNRNP40, SNRNP48, SNRNP70, SNRPA, SNRPB2, SNRPC, SNRPD1, SNRPD2, SNRPD3, SNRPE, SNRPF, SNTA1, SNTB2, SNU13, SNUPN, SNURF, SNX1, SNX10, SNX11, SNX12, SNX13, SNX14, SNX15, SNX16,
SNX17, SNX18, SNX19, SNX2, SNX21, SNX22, SNX24, SNX25, SNX29, SNX29P1, SNX29P2, SNX3, SNX30, SNX31, SNX32, SNX4, SNX5, SNX6, SNX7, SNX8, SOAT1, SOAT2, SOBP, SOCS3, SOCS4,
SOCS5, SOD1, SOD2, SOD3, SON, SORBS1, SORCS1, SORCS2, SORCS3, SORD, SORT1, SOS1, SOS2, SOST, SOWAHB, SOWAHC, SOWAHD, SOX1, SOX11, SOX13, SOX14, SOX2, SOX21, SOX5, SOX8,
SOX9, SP1, SP2, SP3, SP4, SP5, SP6, SP7, SP9, SPA17, SPACA3, SPACA5, SPACA9, SPACDR, SPAG1, SPAG4, SPAG5, SPAG5-AS1, SPAG7, SPAG9, SPARC, SPART-AS1, SPAST, SPATA13, SPATA16,
SPATA18, SPATA2, SPATA24, SPATA25, SPATA2L, SPATA31G1, SPATA31H1, SPATA31J1, SPATA32, SPATA33, SPATA7, SPATA8, SPATC1L, SPATS2, SPATS2L, SPC24, SPC25, SPCS1, SPCS2, SPCS3, SPDEF, SPDL1, SPDYC, SPECC1, SPECC1L,
SPEF1, SPEM2, SPEN, SPEN-AS1, SPG11, SPG21, SPG7, SPHK2, SPHKAP, SPI1, SPIB, SPICE1, SPIDR, SPIN1, SPIN4, SPINDOC, SPINK14, SPINK2, SPINT1, SPINT2, SPIRE1, SPMAP2, SPMIP2, SPMIP8, SPN,
SPNS1, SPNS2, SPO11, SPOCD1, SPOCK2, SPON1, SPOP, SPOPL, SPOUT1, SPPL2A, SPPL2B, SPR, SPRED1, SPRED2, SPRED3, SPRING1, SPRTN, SPRY1, SPRY2, SPRY3, SPRY4, SPRYD4, SPRYD7, SPSB1, SPSB2,
SPSB4, SPTAN1, SPTB, SPTBN1, SPTBN2, SPTBN4, SPTLC1, SPTLC2, SPTSSA, SPTY2D1, SPX, SQLE, SQOR, SQSTM1, SRA1, SRBD1, SRCAP, SRD5A1, SRD5A2, SREBF1, SREBF2, SREK1, SREK1IP1, SRF, SRFBP1,
SRGAP1, SRGAP3, SRGN, SRI, SRL, SRM, SRP19, SRP54, SRP68, SRP72, SRP9, SRPK1, SRPK2, SRPK3, SRPX, SRRD, SRRM1, SRRM4, SRRM5, SRRT, SRSF1, SRSF10, SRSF11, SRSF2, SRSF3,
SRSF4, SRSF5, SRSF6, SRSF7, SRSF8, SRSF9, SRXN1, SRY, SS18, SS18L1, SS18L2, SSBP2, SSBP3, SSBP4, SSC4D, SSH1, SSH2, SSNA1, SSR1, SSR2, SSR3, SSR4, SSR4P1, SST, SSTR2,
SSU72, SSX1, SSX2IP, ST13, ST14, ST20, ST20-AS1, ST20-MTHFS, ST3GAL1, ST3GAL2, ST3GAL3, ST3GAL4, ST3GAL5, ST6GAL1, ST6GAL2, ST6GALNAC1, ST6GALNAC2, ST6GALNAC3, ST6GALNAC4, ST6GALNAC6, ST7, ST7-AS1, ST7-AS2, ST7-OT4, ST7L,
ST8SIA2, ST8SIA4, ST8SIA5, ST8SIA6, STAB1, STAC, STAC2, STAG1, STAG2, STAG3L2, STAG3L4, STAM, STAM2, STAMBP, STAMBPL1, STAP2, STAR, STARD10, STARD3, STARD4, STARD5, STARD7, STAT1, STAT2, STAT3,
STAT4, STAT5A, STAT5B, STAT6, STAU1, STAU2, STBD1, STC2, STEAP1B, STEAP3, STEAP4, STEEP1, STH, STIL, STIM1, STIM2, STK10, STK11, STK11IP, STK16, STK17A, STK17B, STK25, STK26, STK3,
STK32C, STK35, STK36, STK38, STK38L, STK39, STK4, STK40, STKLD1, STMN1, STMN3, STMP1, STN1, STOM, STOML1, STOML2, STON1, STON1-GTF2A1L, STOX1, STOX2, STPG1, STPG3, STPG4, STRA13, STRA6,
STRADA, STRADB, STRAP, STRBP, STRIP1, STRN, STRN3, STRN4, STT3A, STT3B, STUB1, STUM, STX10, STX11, STX12, STX16, STX16-NPEPL1, STX17, STX18, STX1A, STX1B, STX2, STX3, STX4, STX5,
STX6, STX7, STXBP1, STXBP2, STXBP3, STXBP4, STYX, STYXL1, SUB1, SUCLA2, SUCLG1, SUDS3, SUFU, SUGCT, SUGP1, SUGP2, SUGT1, SULT1A2, SULT1C2, SULT2B1, SULT4A1, SUMF1, SUMF2, SUMO1, SUMO2,
SUMO3, SUN1, SUOX, SUPT16H, SUPT20H, SUPT3H, SUPT4H1, SUPT6H, SUPT7L, SUPV3L1, SURF1, SURF2, SURF4, SURF6, SUSD1, SUSD3, SUSD4, SUV39H1, SUV39H2, SV2B, SV2C, SVEP1, SVIL, SWI5, SWSAP1,
SWT1, SYAP1, SYCE2, SYCP2L, SYCP3, SYDE1, SYDE2, SYF2, SYMPK, SYN2, SYNC, SYNCRIP, SYNDIG1, SYNE3, SYNE4, SYNGAP1, SYNGR1, SYNGR2, SYNGR3, SYNGR4, SYNJ2, SYNRG, SYP, SYPL1, SYS1,
SYS1-DBNDD2, SYT10, SYT11, SYT14, SYT15, SYT17, SYT2, SYT3, SYT5, SYTL1, SYTL2, SYTL4, TAAR2, TAB1, TAB2, TAB3, TAC3, TACC1, TACC3, TACO1, TACR1, TACR2, TACR3, TACSTD2, TADA2A,
TADA2B, TAF1, TAF11, TAF12, TAF13, TAF15, TAF1A, TAF1B, TAF1D, TAF2, TAF3, TAF4B, TAF5, TAF5L, TAF6, TAF6L, TAF7, TAF8, TAF9, TAF9B, TAFA2, TAGLN, TAGLN3, TAL2, TALDO1,
TAMALIN, TAMM41, TANC1, TANGO6, TAOK1, TAOK2, TAOK3, TAPBPL, TARBP1, TARBP2, TARDBP, TARS1, TARS2, TARS3, TAS1R1, TAS1R2, TAS2R4, TAS2R40, TASP1, TAT, TATDN1, TATDN2, TATDN3, TAX1BP1, TAX1BP3,
TBC1D10B, TBC1D10C, TBC1D13, TBC1D15, TBC1D16, TBC1D17, TBC1D19, TBC1D2, TBC1D20, TBC1D22A, TBC1D22B, TBC1D24, TBC1D25, TBC1D2B, TBC1D3, TBC1D30, TBC1D31, TBC1D3F, TBC1D4, TBC1D5, TBC1D8, TBC1D9B, TBCA, TBCB, TBCC,
TBCCD1, TBCD, TBCE, TBCK, TBK1, TBL1X, TBL1XR1, TBL2, TBL3, TBP, TBPL1, TBR1, TBX10, TBX15, TBX18, TBX21, TBX3, TBX5, TBX6, TBXA2R, TBXT, TC2N, TCAIM, TCAP, TCEA1,
TCEA2, TCEA3, TCEAL4, TCEAL5, TCEANC, TCERG1, TCF12, TCF15, TCF20, TCF21, TCF23, TCF24, TCF25, TCF3, TCF7L1, TCFL5, TCIRG1, TCL6, TCOF1, TCP1, TCP10L, TCP11, TCP11L1, TCP11L2, TCTA,
TCTN1, TCTN3, TDH, TDP1, TDP2, TDRD5, TDRD6, TDRD9, TDRG1, TDRKH, TEAD2, TEAD4, TEC, TECPR2, TECR, TEDC1, TEDC2, TEF, TEKT4, TEKT4P2, TEKT5, TEKTIP1, TELO2, TEN1, TEN1-CDK3,
TENT2, TENT4A, TENT4B, TENT5A, TENT5B, TEP1, TEPSIN, TERB2, TERC, TERF1, TERF2IP, TERT, TES, TESC, TESK1, TESK2, TESPA1, TET1, TET2, TEX10, TEX11, TEX13A, TEX14, TEX2, TEX22,
TEX26, TEX261, TEX29, TEX30, TEX35, TEX38, TEX41, TFAM, TFAP2B, TFAP2C, TFAP2D, TFAP2E, TFAP4, TFB1M, TFB2M, TFCP2, TFDP1, TFDP2, TFE3, TFEB, TFF1, TFF3, TFIP11, TFPI2, TFPT,
TFR2, TFRC, TGDS, TGFA, TGFB1, TGFB1I1, TGFB2, TGFB3, TGFBR1, TGFBR2, TGIF2, TGIF2-RAB5IF, TGM1, TGM2, TGM5, TGM6, TGOLN2, TGS1, THADA, THAP1, THAP10, THAP11, THAP12, THAP2, THAP3,
THAP4, THAP5, THAP6, THAP8, THAP9, THBD, THBS1, THBS2, THBS3, THBS4, THEM4, THEM6, THEMIS2, THG1L, THNSL1, THOC1, THOC2, THOC3, THOP1, THRAP3, THRB, THRSP, THSD1P1, THUMPD1, THUMPD2,
THY1, THYN1, TIA1, TIAL1, TIAM1, TICAM1, TICAM2, TICRR, TIE1, TIFA, TIGAR, TIGD1, TIGD3, TIGD4, TIGD6, TIGD7, TIMELESS, TIMM10, TIMM10B, TIMM13, TIMM17A, TIMM17B, TIMM21, TIMM29, TIMM44,
TIMM50, TIMM8A, TIMM8B, TIMM9, TIMMDC1, TIMP3, TIMP4, TINF2, TIPARP, TIPARP-AS1, TIPIN, TJAP1, TJP1, TJP2, TK1, TK2, TKT, TKTL2, TLCD1, TLNRD1, TMEM121B, TMEM131L, TMEM266, TMEM267, TMEM268,
TMEM272, TMEM273, TMEM277P, TMEM94, TMT1A, TMT1B, TNFRSF10A-DT, TOGARAM1, TOP6BL, TRAPPC14, TRMO, TSLIG2, TSLIG3A, TSLIG3B, TSLIG3C, TSPOAP1, TWNK, UQCC4, UQCC5, UQCC6, USF3, UTP25, UTP4, VCF1, VCF2,
VIRMA, VMA22, VPS26C, VPS35L, VPS50, VSIR, VXN, WASHC2C, WASHC3, WASHC4, WASHC5, WDCP, WHRN, XTBD1, YJU2, YJU2B, YWHAH-AS1, ZBED11, ZFTA, ZFTRAF1, ZNF473CR, ZNF875, ZNRD2
